# peptide-methionine (R)-S-oxide reductase activity

Organism: Schizosaccharomyces pombe
Source: Gene Ontology annotations
Aspect: molecular function
Evidence codes: IBA biological aspect of ancestor; IEA electronic annotation

Catalysis of the reaction: L-methionyl-[protein] + [thioredoxin]-disulfide + H2O = L-methionyl-(R)-S-oxide-[protein] + [thioredoxin]-dithiol.

Genes annotated directly (1):
- mxr2 (peptide-methionine (R)-S-oxide reductase Mxr2): enables, IEA; IBA

Identifier: GO:0033743
Synonyms: protein-methionine-R-oxide reductase activity
Parent terms: is a oxidoreductase activity, acting on a sulfur group of donors, disulfide as acceptor; is a catalytic activity, acting on a protein
